# nevirapine

Organism: Homo sapiens
Source: DSigDB
Evidence: text mining of abstracts

Genes named with it (15):
- AGRP (agouti related neuropeptide): PMID 20395870, 23781668, 21033321, 23847702, 21083413, 20799948
- CD4 (CD4 molecule): PMID 23289497, 22915460, 21367736, 21258570, 23116743, 24700975
- CDT1 (chromatin licensing and DNA replication factor 1): PMID 22680342, 22297601, 20696882, 20017669, 22017299, 22017299
- CYGB (cytoglobin): PMID 21047828, 22155910, 23687222, 23425052, 22354160
- CYP2B6 (cytochrome P450 family 2 subfamily B member 6): PMID 23459477, 22680342, 21393201, 21441248, 22462748, 21505298
- CYP2C8 (cytochrome P450 family 2 subfamily C member 8): PMID 22754069, 21860339, 20696882, 21824325, 20017669, 23104099
- HBB (hemoglobin subunit beta): PMID 24367678, 20467944, 22026962, 22750752, 21623090, 22321592
- HLP (hyperkeratosis lenticularis perstans): PMID 23407222, 24217698, 21545833, 24695353, 21947399, 24252529
- HSD11B1 (hydroxysteroid 11-beta dehydrogenase 1): PMID 24521425, 21999631, 24719500, 21943115, 24562349, 20424522
- INS (insulin): PMID 21505298, 23362284, 21709570, 21810746, 24694233, 20160632
- MT4 (metallothionein 4): PMID 24134904, 22883027, 23415090, 24680058, 24631361, 22405288
- PLXNA3 (plexin A3): PMID 24551134, 21251654, 21711992, 20130471, 22398569, 22321592
- SLC17A5 (solute carrier family 17 member 5): PMID 23359265, 22510353, 24782375, 22716109, 22930502
- SLC52A2 (solute carrier family 52 member 2): PMID 23159806, 24680058, 24752610, 24631361, 23707918, 23104099
- TAF8 (TATA-box binding protein associated factor 8): PMID 21976800, 20517161, 20224420, 24068579, 21896288, 23166583
